Gene set: PMC7299312-pgen.1008601.s013.xlsx-UP E P NUP Endo 1 EndoIV-Unnamed 13
Species: Homo sapiens
Database: Enrichr library Rummagene signatures
Study: PMC7299312
Set type: gene sets mined from supplementary tables of open-access papers
Resource: https://rummagene.com/

Labelled up (33):
- ENOX2 (ecto-NOX disulfide-thiol exchanger 2)
- RASAL2 (RAS protein activator like 2)
- HS3ST3B1 (heparan sulfate-glucosamine 3-sulfotransferase 3B1)
- CEP126 (centrosomal protein 126)
- PDE7B (phosphodiesterase 7B)
- DUSP22 (dual specificity phosphatase 22)
- CEBPD (CCAAT enhancer binding protein delta)
- PLD1 (phospholipase D1)
- DMAC2L (distal membrane arm assembly component 2 like)
- MTR (5-methyltetrahydrofolate-homocysteine methyltransferase)
- ZNF438 (zinc finger protein 438)
- CHPT1 (choline phosphotransferase 1)
- JAM3 (junctional adhesion molecule 3)
- GSR (glutathione-disulfide reductase)
- F10 (coagulation factor X)
- WT1 (WT1 transcription factor)
- XYLT1 (xylosyltransferase 1)
- SDC2 (syndecan 2)
- CHCHD7 (coiled-coil-helix-coiled-coil-helix domain containing 7)
- GHR (growth hormone receptor)
- GLB1 (galactosidase beta 1)
- DUSP3 (dual specificity phosphatase 3)
- PDCD4 (programmed cell death 4)
- ORMDL2 (ORMDL sphingolipid biosynthesis regulator 2)
- TMEM64 (transmembrane protein 64)
- C1R (complement C1r)
- MRPS28 (mitochondrial ribosomal protein S28)
- ARHGAP28 (Rho GTPase activating protein 28)
- AP1S2 (adaptor related protein complex 1 subunit sigma 2)
- NIPAL2 (NIPA like domain containing 2)
- IFNGR1 (interferon gamma receptor 1)
- CPXM1 (carboxypeptidase X, M14 family member 1)
- TWIST1 (twist family bHLH transcription factor 1)
